Disease: congenital leptin deficiency
Species: Xenopus tropicalis
Database: Alliance of Genome Resources disease annotations
Description: A syndrome characterized by severe early-onset obesity, hyperphagia, hypogonadotropic hypogonadism, and neuroendocrine and metabolic dysfunction that has material basis in homozygous or compound heterozygous mutation in LEP on chromosome 7q32.1.
Identifier: DOID:0111334
Synonyms: LEPD; leptin deficiency; leptin deficiency or dysfunction; leptin dysfunction; nonsyndromic morbid obesity 1; obesity due to congenital leptin deficiency
Parent terms: is a autosomal recessive disease; is a physical disorder; is a morbid obesity; is a syndrome; is a inherited metabolic disorder
Evidence codes: IEA electronic annotation

Associated genes (1):
- lep (leptin): implicated via orthology, IEA based on LEP (Hsa)
